ZNF79 (zinc finger protein 79)
Homo sapiens, ChEA3 tissue library, circulatory

Content: genes co-expressed with the factor in samples of this tissue

Co-expressed genes (300):
AARS2 ZNF324B ZBTB17 ZNF71 VPS18 DNAJC5 ZNF646 UNC45A PTCHD3P1 EXOC7 QRICH2 PPP1R26 APBB1 ZBTB42 PLCB3 PPP4C ZNF205 VILL STK25 CPLANE2 GTF3C1 STRIP1 RNF31 SMARCD2 ZNF282
RNF40 FBXL19 NADSYN1 INTS5 TNIP2 ZNF74 NEURL4 ME3 GALK1 CASTOR2 FLII AC093724.2 RBM10 HPS6 TIGD5 DGKQ AEN PPP1R37 AMBRA1 PEX10 BORCS6 TMEM250 ARHGEF18 PWWP2B FADD
MUS81 EIPR1 BRPF1 ZSCAN2 PARS2 KIF1C HEXIM2 TOP3B CEP164 MOB2 KEAP1 DAPK3 FBXL14 SMURF2P1 USP19 WDR25 PAOX FDXR THAP11 ZBED1 HS1BP3 TRIM3 UBTD1 LZTR1 SLC26A1
ETNK2 IRF2BP1 CACTIN KLHL25 SCRIB POLG ZSCAN20 SNAP47 CTDP1 TMEM121 GOLGA2P10 PLEKHG5 TBC1D29P NECAP2 CLPB ABHD16A ESS2 LLGL1 MTCH1 BCAR1 NAGS RPUSD2 NFKBIL1 CTD-2302E22.5 TDRD10
CAPN10 ARMC5 GCC1 EDC4 PLEKHG4 CUL9 KLHDC3 DNASE1L1 ZSWIM3 TOMM40L FES HGS TMEM102 VPS16 TRMT1 HTRA2 PFKL ARMC6 RFLNA KATNIP SND1 STK11 SENP3 ATXN7L3 PKN1
ELAC2 TAOK2 ZNF775 TECPR1 TBC1D22A TYK2 TRMT2A TMCC2 CAMSAP1 FBXW5 RP11-162P23.2 RNF121 RABEP2 ELL3 IFT140 EEF2 MAPK12 TSSC4 PIAS4 CAMK1 ZNF324 WDR24 KLHL18 L3MBTL2 PPP6R2
EIF3G MMS19 ZFP92 VPS37D RBM14-RBM4 ZNF768 TTC38 CDC34 ADAM15 CTB-50L17.10 MON1A TBC1D16 R3HCC1 PNPLA6 RP13-128O4.3 IMPDH1P10 TUBGCP2 CORO1B TRIM35 DHX16 NPLOC4 TCAF1P1 STX10 DDX23 CHMP7
ZBTB45P1 FAAP100 PHOSPHO1 TTLL11 APBA2 HYAL2 GPR108 PHRF1 RHOC FSD1 ZNF653 ZBTB22 ICAM2 HMOX2 RP11-298A10.1 TRIM65 EPHB2 DHX38 REXO4 CCDC188 OPRL1 TMEM115 RP11-488L18.3 SH3TC1 NPM3
ZKSCAN4 CAVIN1 ITPKC CDC37 OVCA2 SH2D3C RNF123 ELMO3 DVL2 ZNF696 EGLN2 GNRHR2P1 ZFYVE1 MYH9 OGFOD2 CTD-3138B18.4 C14orf93 PGAP6 SLC45A3 VPS72 BBC3 SNPH YAE1 FBF1 SMG8
TRIM46 JMJD4 LRSAM1 ZBTB7B TINAGL1 BRF1 SEC13 FBH1 RASIP1 INO80B RETREG2 SGSM3 SLC4A11 E4F1 DDX49 ST6GALNAC4 CERS1 SMCR8 FNDC11 BCR FARS2 GRAP KIAA2013 B4GAT1 SPATA24
SLC43A1 SNCG NISCH ZBED4 MPST SDCBP2 RGS19 GMPPB GUCD1 EHMT2 TSSK5P FBXO10 TSPAN15 CLMB B3GNT8 ZXDA SCARF1 LYL1 GALE NPRL2 PHC1P1 SLC33A2 RP11-927P21.7 SPINDOC FZR1
CDK9 EFNA4 DNAAF19 NADK RP11-178C3.8 RP11-262H14.5 ZNF524 FLNB TNFRSF10B GOLGA8H KDM5C RP11-45M22.4 UBE2O AMDHD2 DGCR8 IFFO2 LEMD2 JMJD7 TRIM68 DIDO1 FBXW9 PCDH1 LRRC45 OXLD1 DEAF1
